Relations of Homo sapiens GARIN2 in curated interaction databases, through Pathway Commons

GARIN2 interacts with HSPB1 (IntAct/BioGRID) [PMID 25277244]; PGK2 (IntAct/BioGRID) [PMID 28514442, 33961781]; TUBA3C (IntAct/BioGRID) [PMID 28514442, 33961781]; TUBA3D (IntAct) [PMID 28514442].